Organism: Gallus gallus
Source: Gene Ontology annotations
Aspect: biological process
Evidence codes: IEA electronic annotation

Genes annotated directly (1):
- AMBRA1 (autophagy and beclin 1 regulator 1): involved in, IEA

GO term: positive regulation of free ubiquitin chain polymerization
Any process that activates or increases the frequency, rate or extent of free ubiquitin chain polymerization.
Identifier: GO:1904544
Synonyms: up regulation of free ubiquitin chain polymerization; up-regulation of free ubiquitin chain polymerization; upregulation of free ubiquitin chain polymerization
Parent terms: is a positive regulation of protein polymerization; is a regulation of free ubiquitin chain polymerization
Regulates: positively regulates free ubiquitin chain polymerization
